# NEUROD6 (neuronal differentiation 6)

Organism: Homo sapiens
Source: ChEA3 tissue library, skin
Content: genes co-expressed with the factor in samples of this tissue

Co-expressed genes (300):
LHX3, PPP3R2, KCNH7, HEPACAM2, ATOH1, CTD-2012B7.1, UNCX, USH2A, RAP1GAP, SPATA31D3, RP5-875O13.7, SEZ6L, USH1C, RP4-669B10.6, CPLX2, KRT20, NHLH1, INSRR, ESRRG, CATSPER4, ATP2B3, MYO15A, CCER2, CBFA2T3, CNTN2,
C2orf78, MTND1P28, POU4F3, OR4A2P, IGHVIII-20-2, RP11-955H22.4, RP11-640A1.4, RP11-109E12.4, AC005178.1, HLA-S, AP000567.27, SIGLEC21P, SNAPC5P1, CLUHP8, ADAM24P, OR51A9P, RP11-118M12.2, MTND5P4, MTND1P5, RP11-505P4.5, RP11-776A13.2, CTD-2027G2.1, DEFB113, CHMP1AP1, RP11-44N17.2,
OR5AC4P, RP11-539D10.2, RP11-503I22.2, RP11-690C23.5, RP11-495P10.4, OR2B8, OR5AC1, FTH1P27, GUCY2GP, SLC9B1P4, TEKTL1, AC103564.6, RESP18, OR4H12P, ADIG, DUX4L33, HMGB3P13, SERPINA2, DACH1, DUX4L17, SLC6A18, RP11-179D22.1, RBMXL2, OR52I1, TM4SF5,
VN1R5, FSCB, RP11-242C24.3, SLC6A3, RP11-536C10.19, ENO1P2, NSG2, SPATA31D2P, CICP18, WIZP1, OR2T2, CNR1, TMEM74, MLNR, CEACAM16, RBFOX1, FAM27E2, FIGLA, PTCHD3P2, SYN2, UBE2MP1, UROC1, CICP19, CTD-2501O3.2, GABRD,
RP13-726E6.2, PAX2, KCNH6, RP11-698E18.1, NRXN1, SLC4A9, OR51C4P, INSM1, CYP11B1, SLIT1, SNX18P24, OR8A1, POLR3KP2, RP13-395E19.4, FAM90A8, RP11-77B22.1, TAC3, SCGN, KCNA6, RPS7P2, ALLC, EIF4BP4, ACTL7B, CRYBA2, RP11-281P11.1,
RP11-182E14.1, OR6C68, GNAT3, TARDBPP1, RBPJL, KCNT1, BTNL3, OR10AD1, C20orf202, ENTPD8, RP11-719L21.1, TMEM132E, CICP16, RP11-757O6.4, OR7E87P, SLC7A15P, RP11-74K11.1, RARRES2P11, GPR31, CH507-254M2.5, AC092568.1, KCND2, SLC22A24, TEX101, CORO7-PAM16,
C1QL2, RP11-25D10.2, FAM177A1P1, TBXT, DUX4L19, SLC8A2, OR7E108P, DMRTC1B, RP11-365D9.1, MTND5P8, CDH23, ANP32CP, VWC2L, RP11-613H2.1, RPS3AP35, COL6A4P2, GAB4, OR4N2, CR848007.5, IL27, THAP12P8, CLUHP10, HPCA, RP11-807E13.3, GCGR,
LINC03052, RP5-1033H2.1, GAD2, TRAV40, MARK2P10, RP1-57E3.1, RP6-60B16.1, VN1R76P, GRXCR1, RP11-566K19.9, VDAC2P4, RLIMP2, PABPC1P13, GSG1L2, CTC-523E23.10, LMX1A, TP73, ODF1, PRAMEF18, RP11-718L23.1, OR13C3, CTD-2151A2.2, HMGB3P32, FAM30C, RP11-111G20.3,
GFI1, TSEN15P3, RP4-810F7.1, OR7A3P, ELOCP30, DEFB106A, SKOR1, RP4-551E13.2, FRG2EP, ACTR3BP6, RP5-967N21.2, OR10T2, RP1-127L4.10, RP11-98P2.1, MTND1P26, UBE2DNL, FAT1P1, SLC25A15P3, KRT18P50, GKN3P, CTD-2525I3.8, CTB-60E11.12, PGBP, RP11-486E2.1, AF228730.13,
SNRPGP1, IL2, AC010141.4, RP11-93O17.1, RP11-326L9.2, GTF3AP1, RP3-400B16.2, CYP2AB1P, H2AB2, MARK2P15, RP4-657M3.2, RP13-177J6.3, RP1-90J4.2, OR4A41P, CCR12P, RP11-810P12.6, RP11-164N20.2, FTLP18, GM2AP1, OR4A10P, AC023347.2, MTND2P3, CTD-2151A2.3, RPL12P45, OR5K4,
MSGN1, PLA2G12AP2, CIMIP2C, GRIN3A, CCT8L1P, RP11-137P24.5, RP11-434D2.8, FECHP1, AC009969.1, RP11-359P18.8, RP11-12D5.2, CHAT, GXYLT1P2, RP11-97F8.1, GPR6, AC097499.2, OPTC, REXO1L8P, RP11-61G24.1, FRG2GP, SULT1D1P, RP11-583F24.4, GSTA6P, BMP15, OR9I3P,
OR52P2P, RP11-338C15.2, OR4A47, PSMA8, KB-226F1.5, RP11-424M22.1, ADAM21P1, SDR42E1P5, MTND5P40, RP11-323I14__A.1, RP11-757O6.7, DEFB126, CH17-13I23.2, OR1G1, AC127383.1, AC152010.1, OR52B1P, RPL7P3, AKAIN1, PNLIPRP2, RP11-788M5.3, IGLL3P, TMBIM7P, OR1B1, RP11-432M8.11
